# retinal binding

Organism: Homo sapiens
Source: Harmonizome dataset GO Molecular Function Annotations 2015
Set type: molecular function

Interacting selectively and non-covalently with retinal, one of the forms of vitamin A. Retinal plays an important role in the visual process in most vertebrates, combining with opsins to form visual pigments in the retina. (Gene Ontology, GO_0016918)

Genes (14):
- ADH4 (alcohol dehydrogenase 4 (class II), pi polypeptide)
- ALDH1A2 (aldehyde dehydrogenase 1 family member A2)
- CRABP1 (cellular retinoic acid binding protein 1)
- CRABP2 (cellular retinoic acid binding protein 2)
- OPN4 (opsin 4)
- OPN5 (opsin 5)
- RBP1 (retinol binding protein 1)
- RBP2 (retinol binding protein 2)
- RBP3 (retinol binding protein 3)
- RBP4 (retinol binding protein 4)
- RBP5 (retinol binding protein 5)
- RBP7 (retinol binding protein 7)
- RHO (rhodopsin)
- RLBP1 (retinaldehyde binding protein 1)

Link: http://amigo.geneontology.org/amigo/term/GO:0016918
